decreased RNA level during mitotic G2 phase
Schizosaccharomyces pombe, PomBase single-locus phenotype annotations

A cell phenotype observed in the vegetative growth phase of the life cycle in which the amount of RNA measured in a cell during the G2 phase of the mitotic cell cycle is lower than normal. Total RNA or a specific RNA may be affected.

Identifier: FYPO:0005302
Synonyms: decreased RNA level during G2 phase during mitotic cell cycle; decreased RNA level during mitotic G2 phase during vegetative growth; decreased transcript level during mitotic G2 phase; reduced RNA level during mitotic G2 phase
Parent terms: is a decreased RNA level during vegetative growth

Genes whose perturbation gives this phenotype (1):
- atf1 (Atf-CREB family transcription factor Atf1): atf1delta (deletion, quantitative PCR) PMID:24728197
